D-2-hydroxyglutaric aciduria
Xenopus tropicalis, Alliance of Genome Resources disease annotations

An 2-hydroxyglutaric aciduria that involves developmental delay, seizures, weak muscle tone (hypotonia), and abnormalities in the largest part of the brain (the cerebrum), which controls many important functions such as muscle movement, speech, vision, thinking, emotion, and memory.

Identifier: DOID:0050575
Synonyms: D-2-alpha hydroxyglutaric aciduria; D2HGA
Parent terms: is a 2-hydroxyglutaric aciduria
Child terms with annotated genes: D-2-hydroxyglutaric aciduria 1 (1); D-2-hydroxyglutaric aciduria 2 (1)
Evidence codes: IEA electronic annotation

Associated genes (2):
- idh1 (isocitrate dehydrogenase 1 (NADP+)): implicated via orthology, IEA based on Idh (Dme)
- idh2 (isocitrate dehydrogenase 2 (NADP+), mitochondrial): implicated via orthology, IEA based on IDH2 (Hsa)

Further genes annotated to more specific terms (1):
- d2hgdh (D-2-hydroxyglutarate dehydrogenase)
